ClinVar Gene-Phenotype Associations
Organism: Homo sapiens
Source: Harmonizome
SNP-phenotype associations curated by ClinVar users from various sources

## Combined oxidative phosphorylation deficiency 22
Genes: ATP5F1A

## Childhood hypophosphatasia
Genes: ALPL

## Hyperimmunoglobulin E recurrent infection syndrome, autosomal recessive
Genes: DOCK8

## Hemochromatosis type 3
Type 3 hemochromatosis is a form of rare hereditary hemochromatosis (HH) (see this term), a group of diseases characterized by excessive tissue iron deposition of genetic origin. (Orphanet Rare Disease Ontology, Orphanet_225123)
Genes: TFR2

## Emery-Dreifuss muscular dystrophy, X-linked
Genes: EMD

## X-linked ichthyosis with steryl-sulfatase deficiency
Genes: STS

## Thrombocytopenia 2
Genes: MASTL

## Congenital disorder of glycosylation type 1u
Genes: DPM2

## Brugada syndrome 5
Genes: SCN1B

## Enterokinase deficiency
Genes: TMPRSS15

## Arrhythmogenic right ventricular cardiomyopathy, type 5
Genes: TMEM43

## Gm2-gangliosidosis, juvenile
Genes: HEXA

## Alacrima, achalasia, and mental retardation syndrome
Genes: GMPPA

## Megalencephaly polymicrogyria-polydactyly hydrocephalus syndrome
Genes: PIK3R2

## Retinal cone dystrophy 3B
Genes: KCNV2

## AMELOGENESIS IMPERFECTA, HYPOMATURATION TYPE, IIA3
Genes: WDR72

## Multicentric osteolysis, nodulosis and arthropathy
Genes: MMP2

## TARP syndrome
Genes: RBM10

## Schindler disease, type 3
Alpha-N-acetylgalactosaminidase (NAGA) deficiency type 3 is a rare clinically heterogeneous type of NAGA deficiency (see this term) with developmental, neurologic and psychiatric manifestations presenting at an intermediate age. (Orphanet Rare Disease Ontology, Orphanet_79281)
Genes: NAGA

## Osteogenesis imperfecta with normal sclerae, dominant form
Genes: COL1A1, COL1A2

## Epileptic encephalopathy, early infantile, 27
Genes: GRIN2B

## Myopia 24, autosomal dominant
Genes: SLC39A5

## Oguchi's disease
OMIM mapping confirmed by DO. [SN]. (Human Disease Ontology, DOID_8498)
Genes: SAG

## Aortic valve disorder
Genes: NOTCH1

## Cholesterol monooxygenase (side-chain cleaving) deficiency
Genes: STAR

## Microcephaly 13, primary, autosomal recessive
Genes: CENPE

## Autosomal recessive congenital ichthyosis 6
Genes: NIPAL4

## Factor V deficiency
OMIM mapping confirmed by DO. [SN]. (Human Disease Ontology, DOID_2216)
Genes: F5

## Age-related macular degeneration 14
Genes: CFB

## Autosomal dominant isolated somatotropin deficiency
Genes: GH1

